Organism: Homo sapiens
Source: ChEA3 tissue library, liver
Content: genes co-expressed with the factor in samples of this tissue

Co-expressed genes (300):
ZNF614, ZNF816, ZNF761, ASRGL1, MIER3, FYRD1, ZNF468, UBE2Q2, ZNF649, ZRANB3, AFP, MRPS6, ZNF28, ZNF432, HNRNPA1P27, ZNF615, AK4, ZNF415, PLEKHH1, OVOL1, AC074141.3, FLRT3, PWWP3B, KRAS, ZNF702P,
FLRT2, CDS1, ZNF600, HYOU1, SLC9A7, S100A13, MOSPD1, RCBTB1, RFPL3S, KIFBP, SLC1A3, SPINK1, SPINT1, HOOK3, AC078899.3, MOB3B, VSTM5, NAP1L4P1, ZNF813, CYP4F25P, COL4A5, ESRP1, FAM174B, ZNF549, NPIPB7,
FAM153A, CRELD1, REEP1, SMIM10L2A, NEDD4L, CASK, FAM219B, CXCL17, ZNF211, HNRNPA1P64, ZNF525, HSPA5, NEU1, CAPRIN2, ZNF550, OCLN, COL4A6, B4GALT4, HSP90B1, SLC25A36, TMEM41A, GPC3, MS4A18, DCUN1D2, ZNF558,
WDR77, ZNF567, ANKRD6, ZNF154, GGT3P, GOLM1, AC002310.10, GRIP2, PDIA3, LGI4, PDIA6, OVOL2, MFSD6L, MAGED4B, LAMA1, RPRM, RP11-420K14.1, ZNF223, IGSF3, TMEM50B, ZNF765, TMEM164, CLDN18, TPM3P9, LL0XNC01-131B10.2,
KPNA3, GAS2L1P2, ZNF204P, OOSP2, VN1R51P, TEX14BP, GTF2H2, ZNF826P, EPCAM, CLEC18C, CNOT11, PGF, KHDRBS2, MIS12, H2AP, OFD1, NPEPPS, GGTLC5P, ZNF165, PDIA4, PHKG2, ZNF701, MAGED1, RP11-18B3.2, SKP2,
PRDX1, AC226119.4, OTX2, STX3, NRDC, SLC5A5, ZNF607, MAP3K15, DUSP13B, TBC1D3K, ZG16, ZNF137P, NANOS1, ZNF845, TMEM167A, MYO3A, MLEC, TFCP2L1, FAM220CP, SYTL5, HCAR3, KDM6A, ZKSCAN7, EIF2B2, PARM1,
B4GALT6, RASSF6, SYT6, CDH1, MIA-RAB4B, DNAJB11, PKDCC, MAP9, RBM11, RFX6, DHX32, RAB28, DRICH1, SLC7A6, RPS6KA3, ARID3B, SACK1F, NCBP3, HSPA12A, NCAPD2P1, TRIM17, ANAPC4, TUBBP5, CPHL1P, RP11-366M4.14,
F2RL1, CTD-2331H12.5, ITLN2, POLR2B, TMED9, SPMIP5, F11R, IHH, SMIM10L2B, ZSCAN4, SLC9A6, PRDX4, ZNF611, SERPINA7, LARP4B, GFPT1, NT5C2, MANF, TRNP1, ELP1, RHOBTB2, PRSS46P, ERMP1, SEC31A, LRRC1,
BRICD5, PRSS16, PDPK1, RCAN3, ZSCAN32, CAPN14, DOCK3, SLC7A6OS, MED17, RCC2P6, CDKL5, LRRC37A11P, DDOST, ZNF14, FAM236A, RALGPS1, HEPH, TYRO3, PTPRM, CCDC183, RAB15, TMC7, TOP6BL, ZNF431, LCN9,
KLHL7, GGTLC3, TRPV6, PSEN1, ENTPD3, NRN1L, TMED7-TICAM2, CTD-2331H12.8, TIMM10B, HS6ST2, SRSF12, OR8Q1P, EDRF1, TRIM6, PRPF39, DRAXINP1, GRIP1, TCEAL8, KRT18P4, ZBTB40, SKA1, THAP9, FAF2, SMARCA1, ENTREP2,
P2RY6, IWS1, RAB3D, RPS21P1, PITX2, GVINP2, TMEM51, PUDP, MORF4L2, CTD-3138B18.4, SPART, RCN1P2, IST1, KLB, IL36G, PGM3, NR6A1, OBI1, SMG1P7, FER1L5, GRK3, LHFPL2, DUOX1, RP11-166B2.1, ZNF583,
CTD-2503O16.1, TLE1P1, RP11-560L11.1, AC013268.3, STT3A, CYMP, CTSV, RP11-226E21.4, TSPYL2, HAVCR1, MRPL18, ZNF626, RPN2, FLVCR1, SUCO, CH17-248H7.2, TCP1, CRISPLD1, NUDT9, TSPAN13, EML6, CRELD2, TCEAL9, DPH3, CCNJ

Transcription factor: ZNF613 (zinc finger protein 613)
